Organism: Saccharomyces cerevisiae S288C
Source: Saccharomyces Genome Database phenotype annotations

Genes whose perturbation gives this phenotype (26):
- ATS1 (Ats1p): null, homozygous diploid, systematic mutation set, abnormal content of 5-methoxycarbonylmethyl-uridine, 5-methoxycarbonylmethyl-2-thiouridine, and 2-th PMID:18755837
- CCM1 (Ccm1p): null, classical genetics, mature splice variant of this mRNA is not formed in the mutant PMID:19562342
- ELP2 (Elongator subunit ELP2): null, homozygous diploid, systematic mutation set, abnormal content of 5-methoxycarbonylmethyl-uridine, 5-methoxycarbonylmethyl-2-thiouridine, and 2-th PMID:18755837
- ELP3 (Elongator subunit ELP3): null, homozygous diploid, systematic mutation set, abnormal content of 5-methoxycarbonylmethyl-uridine, 5-methoxycarbonylmethyl-2-thiouridine, and 2-th PMID:18755837
- ELP4 (Elongator subunit ELP4): null, homozygous diploid, systematic mutation set, abnormal content of 5-methoxycarbonylmethyl-uridine, 5-methoxycarbonylmethyl-2-thiouridine, and 2-th PMID:18755837
- ELP6 (Elongator subunit ELP6): null, homozygous diploid, systematic mutation set, abnormal content of 5-methoxycarbonylmethyl-uridine, 5-methoxycarbonylmethyl-2-thiouridine, and 2-th PMID:18755837
- IKI3 (Elongator subunit IKI3): null, homozygous diploid, systematic mutation set, abnormal content of 5-methoxycarbonylmethyl-uridine, 5-methoxycarbonylmethyl-2-thiouridine, and 2-th PMID:18755837
- IPA1 (putative polyadenylation protein): conditional, classical genetics, elevated temperature (37°C), impaired cleavage and polyadenylation of GAL7 mRNA; processing accuracy and efficiency are altered PMID:27708008
- KTI11 (Kti11p): dominant negative, classical genetics, abnormal content of 5-methoxycarbonylmethyluridine, 5-methoxycarbonylmethyl-2-thiouridine, and 2-thi PMID:18755837
- KTI12 (Kti12p): null, homozygous diploid, systematic mutation set, abnormal content of 5-methoxycarbonylmethyl-uridine, 5-methoxycarbonylmethyl-2-thiouridine, and 2-th PMID:18755837
- MEX67 (Mex67p): conditional, classical genetics, elevated temperature (37°C) PMID:22963203
- MPE1 (cleavage polyadenylation factor subunit MPE1): conditional, classical genetics, elevated temperature (37°C), polyadenylation preferentially occurs at a distal site, rather then the proximal site used in wt PMID:11713271
- MRX9 (Mrx9p): overexpression, classical genetics, decreased levels of mature COB mRNA and accumulation of unprocessed intermediates PMID:35779633; overexpression, classical genetics, decreased levels of mature COX1 mRNA and accumulation of unprocessed intermediates PMID:35779633
- NCS2 (Ncs2p): null, homozygous diploid, systematic mutation set, abnormal content of 5-methoxycarbonylmethyl-uridine and 5-methoxycarbonylmethyl-2-thiouridine in tot PMID:18755837
- NCS6 (Ncs6p): null, homozygous diploid, systematic mutation set, abnormal content of 5-methoxycarbonylmethyl-uridine and 5-methoxycarbonylmethyl-2-thiouridine in tot PMID:18755837
- NPY1 (NAD(+) diphosphatase): null, classical genetics, 3-fold increase in the quantity of uniquely mapped nicotinamide adenine dinucleotide (NAD) capped sm PMID:33139726
- PAN2 (poly(A)-specific ribonuclease): null, classical genetics, large increase in poly(A) tail length PMID:8550599
- PAN3 (PAN-complex poly(A)-binding subunit PAN3): null, classical genetics, large increase in poly(A) tail length PMID:8816488
- PCF11 (Pcf11p): conditional, classical genetics, elevated temperature (37°C), polyadenylation preferentially occurs at a distal site, rather then the proximal site used in wt PMID:11713271
- SIT4 (type 2A-related serine/threonine-protein phosphatase SIT4): null, classical genetics, abnormal content of 5-methoxycarbonylmethyluridine, 5-methoxycarbonylmethyl-2-thiouridine, and 2-thi PMID:18755837
- SUA5 (threonylcarbamoyladenylate synthase): null, classical genetics, absent threonylcarbamoyladenosine (t6A) modification PMID:19287007
- THG1 (tRNA guanylyltransferase): repressible, classical genetics, tRNA-His lacks the extra G residue at the 5' end and contains elevated 5-methylcytidine levels PMID:16135808
- TRM9 (tRNA (carboxymethyluridine(34)-5-O)-methyltransferase): null, homozygous diploid, systematic mutation set, abnormal content of 5-methoxycarbonylmethyl-uridine and 5-methoxycarbonylmethyl-2-thiouridine in tot PMID:18755837
- TUM1 (thiosulfate sulfurtransferase): null, homozygous diploid, systematic mutation set, abnormal content of 5-methoxycarbonylmethyl-uridine and 5-methoxycarbonylmethyl-2-thiouridine in tot PMID:18755837
- UBA4 (Uba4p): null, homozygous diploid, systematic mutation set, abnormal content of 5-methoxycarbonylmethyl-uridine and 5-methoxycarbonylmethyl-2-thiouridine in tot PMID:18755837
- YSH1 (cleavage polyadenylation factor subunit YSH1): conditional, classical genetics, elevated temperature (37°C), decrease in poly(A) tail length PMID:18971324

Phenotype: RNA modification: abnormal
Covalent modification of a specified RNA; type of modification specified.
